GO term: telomere maintenance via recombination
Species: Aspergillus nidulans FGSC A4
Database: Gene Ontology annotations
Description: Any recombinational process that contributes to the maintenance of proper telomeric length.
Identifier: GO:0000722
Parent terms: is a telomere maintenance; is a mitotic recombination
Aspect: biological process
Evidence codes: IBA biological aspect of ancestor; IEA electronic annotation

Genes annotated directly (2):
- ANIA_03619 (MRX complex DNA-binding subunit): involved in, IBA; IEA
- ANIA_01237 (recombinase RAD51): involved in, IEA
